# MP_IMPAIRED_BONE_MARROW_ERYTHROPOIESIS

Organism: Mus musculus
Source: MSigDB 2026.2.Mm, Mammalian Phenotype Ontology

decrease or impairment in the process of the formation of enucleated fetal and/or adult erythrocytes in the bone marrow

Members (11):
Egr1 Fancd2 Jak3 Mir144 Mir451a Plek2 Ptprc Relb Rps12 Wdr1 Wipf1

Exact source: MP:0015013
